Transcription factor: ZNF577 (zinc finger protein 577)
Species: Homo sapiens
Database: DoRothEA, low-confidence levels D and E
Confidence scale: A (highest, curated) to E (lowest, predicted from motifs or co-expression)

Confidence E, positive mode of regulation (208):
AAAS, ABCA9, ABTB1, ACBD4, ACCS, AGBL2, AHSA2P, AMT, AMY2B, ANKRD23, ANKZF1, ARF1, ARMCX4, ATXN3, BRD8, BTNL9, C19orf18, C2orf92, CAP1, CAPN3, CAPRIN2, CAPS, CCDC159, CCDC180, CCDC183,
CCDC191, CCNL2, CCS, CDK5RAP3, CENPT, CFAP44, CFAP70, CFL1, CKAP4, CLEC2D, CLK4, COA5, COPG1, COPS7B, COQ10B, CPAP, CRAMP1, CREBZF, CROCC, CSAD, CTPS2, CYP4F12, D2HGDH, DBF4B, DCAF8,
DCST2, DDX17, DMAP1, DMTF1, DRC3, DUT, ECHDC2, EFHC1, EGFL8, ELMOD3, ENDOV, EPOR, EZH1, FAM111A, FAM228B, FAM229A, FCSK, GAPDH, GOLGA6L9, GPS2, GSTM2, HDAC6, HMGN3, HSD17B1, HSD17B3,
HSF4, IFT172, IFT80, IL11RA, ING4, ING5, INTS6L, IZUMO4, KAT2A, KLHDC1, KRABD4, LMBR1L, LRRC37A3, LRRC59, LRRC75B, LRTOMT, LUC7L3, METTL17, METTL25B, MIB2, MSANTD2, MST1, MTERF2, MTERF4, MTFR1L,
MTRF1, MYH7B, MYO15B, N4BP2L2, NBPF11, NEIL1, NPHP3, NPRL2, NR2C1, NRBP2, NUMA1, PACS2, PAN2, PCMTD2, PCP2, PFN1, PGAM1, PGK1, PHKA2, PJVK, PLA2G6, PLD6, PNISR, PNPLA7, POGZ,
POLI, PPOX, PPP1R3E, PPP2R3B, PPT2, PPT2-EGFL8, PRICKLE4, PSMB3, PTH1R, RAB40B, RABL2A, RABL2B, RBM5, RGL2, RIC3, RPN2, SAT2, SCNN1D, SH2B1, SLC25A14, SLC25A27, SLC31A1, SLC35A1, SLC35E2B, SNRNP70,
SPAG8, SURF4, TARS3, TBC1D17, TDRD10, TDRD6, TMEM185A, TRMT10B, TSC1, TSPOAP1, TUBA1B, UPF3A, USP21, USP40, WBP1, WDR1, WDR27, ZCWPW1, ZFP14, ZFP2, ZFP90, ZMAT1, ZNF133, ZNF182, ZNF211,
ZNF224, ZNF235, ZNF251, ZNF274, ZNF302, ZNF345, ZNF404, ZNF418, ZNF471, ZNF493, ZNF506, ZNF517, ZNF528, ZNF540, ZNF546, ZNF549, ZNF558, ZNF559, ZNF585A, ZNF585B, ZNF589, ZNF599, ZNF605, ZNF606, ZNF76,
ZNF781, ZNF814, ZNF83, ZNF84, ZNF846, ZNF862, ZNF875, ZSCAN30
